STK17A IDG kinase ARCHS4 coexpression
Homo sapiens, Enrichr library ARCHS4 IDG Coexp

Set type: genes whose expression correlates most with the named gene across public RNA-seq samples
Resource: http://amp.pharm.mssm.edu/archs4

Genes (299):
AC009963.6, AC138517.4, ACTR3, ADCY7, ADGRE5, AKNA, ANKRD13A, ANKRD44, ANXA6, AP000295.9, APBB1IP, APOL3, ARAP2, ARHGAP25, ARHGAP30, ARHGAP45, ARHGAP9, ARHGEF1, ARRDC2, ATM, ATP11B, ATXN7, BIN2, BTG1, BTLA,
BTN3A1, BTN3A3, C8orf74, CARD11, CASP4, CAST, CCDC69, CCM2, CCND3, CCR6, CD160, CD200R1, CD247, CD28, CD300A, CD33, CD37, CD3E, CD48, CD5, CD53, CD6, CD7, CDC42SE1, CLEC2D,
CMTM6, CORO1A, COTL1, CRTC2, CRYBG1, CSK, CTB-133G6.1, CTD-2207O23.3, CTDSP1, CTR9, CYBC1, CYLD, CYTH1, CYTIP, DCUN1D4, DEF6, DENND1C, DENND2D, DOCK10, DOCK11, DOCK2, DOCK8, DUSP2, DUSP7, EHBP1L1,
EHD1, EMB, EPB41, ERBIN, ETS1, EVI2B, EXOC4, FAM107B, FAM78A, FAS, FCMR, FGD3, FIP1L1, FKBP2, FMNL1, FNBP1, FSCN2, FYB1, GBP2, GHR, GIMAP1-GIMAP5, GIMAP4, GIMAP5, GIMAP6, GIMAP8,
GNAI2, GPR65, GPSM3, GRK6, GVINP1, HCLS1, HLA-A, HLA-B, HLA-E, HOXB4, IFI16, IFNAR2, IGFLR1, IKZF1, IKZF3, IL10RA, IL16, IL4R, IL7R, INPP5D, IQGAP1, IRF2, ISG20, ISY1-RAB43, ITGA4,
ITGAL, ITGB2, ITK, JADE2, JAK1, JUNB, KDM2A, KLF13, KLF2, KRT8P48, KXD1, LAPTM5, LCP1, LCP2, LIMD2, LITAF, LNPEP, LPXN, LRP10, LSP1, LY75, MBD2, MBNL1, MCL1, MDN1,
MICOS10, MOB3A, MSN, MVP, MYH9, MYO1G, MYO9B, NCKAP1L, NFKB1, NFKB2, NIBAN1, NLRC3, NLRC5, OPTN, OR10AA1P, OR7A17, OSBPL3, OSTF1, P2RY10, P2RY8, PA2G4P4, PARP14, PARP4, PARP8, PHRF1,
PIGO, PIK3CD, PIK3IP1, PIK3R5, PLEKHA2, PLEKHF1, PPM1M, PPP1R18, PREB, PRF1, PRKCH, PRMT2IP, PSD4, PTGER4, PTK2B, PTPN1, PTPRC, PTPRJ, PYHIN1, R3HDM2P2, RAC2, RASA3, RASAL3, RASGRP2, RASSF3,
RASSF5, RBL2, RBM38, REL, RELA, RESF1, RFTN1, RIPOR2, RNF149, RNF213, RP11-1094M14.8, RP11-200A13.2, RP11-420K10.1, RP11-51L5.2, RP11-686D22.10, RP5-1057J7.1, RP5-1120P11.4, RP5-1132H15.3, RPIA, RPL23AP19, RPL23AP61, RPL29P11, RPL29P12, RPS15AP24, RUNX3,
S1PR1, SAMD9, SASH3, SBNO2, SCMH1, SCML4, SEMA4D, SEPTIN1, SEPTIN9, SH3BP1, SIGLEC7, SKAP1, SLC11A1, SLFN5, SMAP2, SMCHD1, SMCR8, SP100, SP110, SP140, SPIN2A, SSH2, ST3GAL4, STARD5, STAT6,
STK10, STK17B, STK38, STK4, SUN2, TAP1, TAP2, TBC1D10C, TCF7, TGFB1, TGFBR2, THEMIS2, TIPE1, TLN1, TLR1, TLR6, TLR8, TMC6, TMC8, TMEM154, TNFAIP3, TNFRSF14, TNFRSF1B, TNIP1, TRADD,
TRAF1, TRAF3IP3, TRAFD1, TRANK1, TRAPPC10, TRBC2, TRIM38, TUBA4A, TYK2, UBN1, UPF2, UQCRFS1, VASP, WDR1, WDR26, WDR81, WIPF1, XPO6, ZAP70, ZBTB1, ZNF23, ZNF428, ZNF831, ZNFX1
